tRNA re-export from nucleus
Candida albicans SC5314, Gene Ontology annotations

The directed movement from the nucleus to the cytoplasm of a tRNA that was previously exported to the cytoplasm and then imported back into the nucleus. The processes of primary tRNA export and secondary export (re-export) can be distinguished because in organisms in which tRNA splicing occurs in the cytoplasm, the export of a mature tRNA must occur by re-export.

Identifier: GO:0071528
Synonyms: tRNA reexport from nucleus
Parent terms: is a tRNA export from nucleus
Aspect: biological process
Evidence codes: IBA biological aspect of ancestor

Genes annotated directly (1):
- CAALFM_C704200CA (Ran GTPase-binding protein): involved in, IBA
